# Senile Tremor

Organism: Homo sapiens
Source: DisGeNET, all sources
Class: Sign or Symptom

Score 0.3 or more (9):
- ACHE (acetylcholinesterase (Yt blood group))
- ADORA2A (adenosine A2a receptor)
- ADRB2 (adrenoceptor beta 2)
- ATP7A (ATPase copper transporting alpha)
- CHRM4 (cholinergic receptor muscarinic 4)
- CYP2D6 (cytochrome P450 family 2 subfamily D member 6 (gene/pseudogene))
- HTR1A (5-hydroxytryptamine receptor 1A)
- SCN8A (sodium voltage-gated channel alpha subunit 8)
- TRH (thyrotropin releasing hormone)

UMLS: C0149840
